Organism: Mus musculus
Source: miEAA, miRPathDB GO Biological process mature

microRNAs (1):
- mmu-miR-16-5p

microRNA set: regulation of cilium assembly
